Poor Drug Metabolism, CYP2C19-Related
Homo sapiens, Rat Genome Database disease ontology annotations

Identifier: DOID:9008308
Parent terms: is a inherited metabolic disorder
Evidence codes: EXP inferred from experiment; IAGP association of genotype and phenotype

Genes annotated directly (1):
- CYP2C19 (cytochrome P450 family 2 subfamily C member 19): EXP from CTD PMID:20435227; IAGP from OMIM; IAGP from ClinVar PMID:21270786
